Gene group: 7D cadherins
Species: Homo sapiens
Database: HGNC gene groups
Description: The striking common features of [7D-cadherins] are the seven extracellular cadherin repeats and the partial lack of the Ca2+-binding motifs at the interface between cadherin repeats 2 and 3. References: PMID:16791429, PMID:28268172.
Identifier: HGNC group 1187
Parent terms: subgroup of Major cadherins (CDH)

Members (2):
- CDH16 (cadherin 16)
- CDH17 (cadherin 17)
